Organism: Caenorhabditis elegans
Source: WormEnrichr library Coexpression Predicted GO Biological Process 2018
Set type: genes predicted for the term from their co-expression with genes already linked to it

Genes (172):
set-16, zeel-1, sms-2, cdc-14, cht-1, cav-1, set-1, rbr-2, mig-14, cdt-1, mcd-1, pri-1, set-2, sex-1, scc-3, pix-1, sdc-1, swsn-1, sys-1, gei-4, pbrm-1, R04A9.7, rsp-2, lnp-1, copz-1,
pop-1, F33H2.3, lgg-1, his-72, ceh-36, panl-3, cdc-25.2, rnp-3, cya-1, capg-1, kin-32, atg-7, hmg-1.2, ced-4, dpy-22, sup-26, K11G12.6, pola-1, cbp-1, epg-2, hcp-6, eya-1, bra-1, snfc-5, lin-66,
cyd-1, kle-2, sop-2, emb-5, unc-130, dpff-1, rnp-2, lin-35, ham-1, tam-1, amx-1, ubc-3, sur-2, sdn-1, lin-12, spr-4, cdl-1, epc-1, sam-4, div-1, wrm-1, mis-12, cdh-4, ani-1, lin-53,
rho-1, arr-1, tsp-21, ham-3, sor-1, gfl-1, fox-1, sax-3, mcm-7, ain-2, unc-37, asd-1, hel-1, elof-1, spat-3, nsy-1, sel-12, efn-4, spr-3, ztf-11, cfz-2, gex-2, lsy-12, mls-2, rnst-2,
ceh-43, swan-1, xnp-1, elt-1, dsh-2, rsp-6, lsy-2, lgl-1, afd-1, gfi-3, xol-1, mdf-2, gna-1, dgn-1, top-2, ulp-2, ced-9, coh-1, rsp-4, C56E6.2, mep-1, cls-3, hrpa-1, dpy-26, dhhc-1,
sdz-28, hlh-14, zen-4, pha-4, epg-7, let-526, egl-27, ced-11, ceh-20, nrde-3, let-19, hlh-2, mig-2, unc-84, chd-3, spdl-1, cyk-4, C33A11.2, arf-1, nono-1, hmp-1, hst-6, brc-1, mig-13, ebax-1,
pkn-1, let-418, alg-2, tbx-8, ref-2, dpy-27, mec-8, ceh-27, sli-1, git-1, cec-4, lin-15B, snr-3, dpy-28, hmg-1.1, pig-1, cam-1, cnt-2, wnk-1, mab-20, ntl-2.1, hid-1

Gene list: development of primary male sexual characteristics (GO:0046546)
